Set: hsa-miR-376a
Species: Homo sapiens
Database: Harmonizome dataset TargetScan Predicted Nonconserved microRNA Targets
Link: http://www.targetscan.org/cgi-bin/targetscan/vert_70/targetscan.cgi?mirg=hsa-miR-376a
Set type: microRNA
Association: target gene-microRNA associations predicted using nonconserved miRNA seed sequences
Measurement: association by computational motif search

Genes (306):
CCR2, CDC123, RAB1A, HBS1L, AHSA2P, PON2, SDHD, SLITRK6, ENPP3, TRIM22, CDO1, RHBDL2, MT2A, TRIM60, NFX1, G6PC2, PLPP1, CH25H, RFTN2, GIMAP2, ST6GALNAC3, SLC30A9, GLIPR1, AQR, GINS1,
ZFYVE28, ARL15, COXFA4L3, LILRA2, DSE, EIF1B, BMP2K, ARMC10, DENND11, WDR20, IMPG2, ZFP82, PCDHB9, MEPE, SLC46A3, CAMK2D, VPS29, ZNF548, NIP7, PLK4, ZNF430, ZNF559, TRPM3, HFM1, TDO2,
IL7, PPID, SERPINB9, DEFB132, PCSK5, NME5, RGS3, HRNR, CCDC47, BBS7, DZIP1, TSLIG3A, ADARB1, ATXN10, CASP9, MARCHF11, WDR33, GLE1, ATP2C1, FGFBP2, PABPC4L, STK3, NAA20, VPS26A, APC,
TRAPPC11, CFTR, ALKBH8, PSMD10, HEPHL1, EHD4, CYTIP, IL22RA2, PRSS35, PUS7, HSD11B1, ZNF566, GCG, SPTSSB, PCNX1, WDR17, CCDC191, ZNF107, PSG8, DNAJC8, CASP12, DNAI7, C5orf15, SLC7A11, MIS18BP1,
PEX1, PPIL3, EIF2B1, NIPA2, SLC2A10, FBXO22, SPEF2, CD36, ACSL6, SLC25A16, CHURC1-FNTB, ZNF225, TRIM36, CD1C, PA2G4, MTR, ZNF254, PAXBP1, OLFM3, UNC5CL, DQX1, MTRF1, ATP2A2, KCNT2, ZNF230,
ADAM18, IARS2, MALT1, LRRC31, CYCS, GFM2, SPDYE6, LRP2, GALNT7, TSEN34, AGO2, PPM1A, LRP12, THEMIS2, FAM117B, ZCCHC7, MBD5, LRIT3, ELOVL2, NEK11, SLC16A4, HGF, ELOVL7, PCDHB12, JAGN1,
FH, MYOCD, STK17B, DNAJC25-GNG10, GMNN, SLC6A15, ZFR, MFSD12, GALNT15, ABHD12B, ZNF84, SETD7, SLC25A29, IFFO2, ATP5MC3, ZNF700, SLC39A14, TIAL1, GNG10, MRPL43, SYNM, POLK, DCTN5, LIPH, LCT,
NSG1, SLC34A2, LYPD6B, SPDYE3, VMA21, MTMR12, CUX2, KLHL36, PDCD2, ERI2, WDFY4, SORBS2, TPP2, TNFAIP6, SERINC3, SLC10A1, TMEM168, KBTBD6, C11orf86, ZNF439, ZC3H8, SEMA3D, MYH15, TNFRSF9, RB1CC1,
ELAPOR1, KCNC2, AUNIP, TNFSF13B, PDE4B, YEATS4, HOMER3, EFNA4, FBXO28, PCMTD1, GABRG1, EXOC5, PSMA5, SORD, PGGT1B, GAB1, RNF170, ANGPTL1, RGS1, KIN, VSNL1, LAYN, CD47, ABI3BP, TCIM,
TMEM229A, PXDC1, ABCA3, FZD3, PPP2R5A, UBE2A, HELLS, RP1, PKD2L1, TLR2, METTL21A, NEIL3, GAGE1, LMBR1, SLC66A3, SCYL3, POMT2, IL20RA, TSTD3P, TAB2, HDAC9, FAM120C, ST8SIA4, PGAP1, LUZP4,
SPDYE1, NKX3-1, GNAT1, FGD6, TGFBRAP1, ZNF180, TMEM100, PAX3, DPYD, DCDC1, LEKR1, LYN, FEM1C, EPHA5, SERAC1, CEACAM8, HFE, CFAP97, ZNF615, PATL1, ZNF528, F9, BTBD3, VCPIP1, SLC35G3,
UQCC3, TMEM236, NUP160, TLL1, PWWP2A, MBL2, TM7SF3, RBSN, PKIA, LCORL, PCDH10, UQCRH, PRMT5, SLC17A6, ARID1B, FN1, CALCRL, CADPS2, SREK1IP1, GABRP, CFLAR, NDNF, NR3C1, AP1S3, EFCAB14,
POC1B, ZNF780A, EPAS1, CEMIP2, MOXD1, PARP11
